pseudopodium membrane
Mus musculus, Gene Ontology annotations

The portion of the plasma membrane surrounding a pseudopodium.

Identifier: GO:0031260
Parent terms: is a cell projection membrane; part of pseudopodium
Aspect: cellular component
Evidence codes: IEA electronic annotation

Genes annotated directly (1):
- Rab25 (RAB25, member RAS oncogene family): located in, IEA
